# specification of loop of Henle identity

Organism: Macaca mulatta
Source: Gene Ontology annotations
Aspect: biological process
Evidence codes: IEA electronic annotation

The process in which the loop of Henle of the kidney nephron acquires its identity.

Genes annotated directly: involved in, IEA (4):
- IRX2 (iroquois homeobox 2)
- IRX1 (iroquois homeobox 1)
- HES5 (hes family bHLH transcription factor 5)
- IRX3 (iroquois homeobox 3)

Identifier: GO:0072086
Synonyms: specification of intermediate tubule identity
Parent terms: is a specification of nephron tubule identity; part of loop of Henle development
